Organism: Homo sapiens
Source: ChEA3 tissue library, circulatory
Content: genes co-expressed with the factor in samples of this tissue

Co-expressed genes (300):
UQCRFS1 LCMT1 SDHB MRPS24 TMEM147 PSMA6 POP4 MRPL21 ATP6V0B ITPA PSMA7 POLE4 COPRS NDUFAB1 NXT1 SLC25A33 C11orf98 PSMD9 CHCHD2 SNU13 BUD31 TMEM14B PSMD8 UXT DUSP12
MRPL40 NDUFS3 RAB5IF PSMB1 NME2 NME1 IMP4 TIMM23 PSMA5 PPIF ZNF622 RPS19BP1 COX8A NDUFB9 PDCD6 NANS SRA1 NDUFB10 ALKBH2 MRPL20 PSMB3 TBCB RPL35 EIF6 GTF3C6
EBNA1BP2 TRAPPC2L CIAO2B PARK7 AATF MRPS33 ATP5PO COX4I1 NTMT1 CYP27B1 EXOSC4 DHRS7B OR7E38P SLBP SEC11C DGUOK RHEB C18ORF21 COPS3 TRMT6 SNRPC DTD1 COX6B1 CHCHD6 PSMG1
DNAJC8 HSD17B10 SDF2L1 PPIH BCL7B PARL MRPL41 BOLA3 CFAP20 POLR2G AIMP2 UQCRH MRPL27 TMEM126A IFT25 PEX7 NOL7 FAU SMIM10L1 ID1 SEC61B C8orf33 ZNF593 DDX47 CCNQ
ING2 TOMM6 COX6A1 MTCH2 ATG101 MRPL16 AURKAIP1 ELOB METTL1 MRPL37 EIF3I MRPL47 MRPL36 MRM2 POLD2 MRPS15 POLR1E MRPS18B DRG1 NOC2L ENTR1 PITHD1 MRTO4 SARNP ECHS1
RRP9 NHP2 TIMM10 PSMB6 GLRX3 MYG1 MPC2 CTNNBL1 SF3B5 ACOT4 EMC8 BRMS1 RRP1 PDCD5 UTP4 TXNL4A NELFE PDRG1 POP7 NSUN5 HSBP1L1 C12orf57 RP11-763B22.3 EIF4A3 SCAND1
NOP16 RPA3 MRPL55 SSBP1 MRPS12 DIABLO NOP56 ZNF416 CHCHD4 EMC9 NDUFB11 PSMC3 NENF SURF2 POLR2J PRDX1 DDX27 FN3KRP NAA20 KRT17 DHDH LAGE3 PCMT1 UBE2S TRMT61A
NUDC YRDC TMEM203 MAP6D1 TRNAU1AP POLR2I UTP18 PSMB7 C1orf122 KARS1 APOM ZNF511 MRPL51 PDF VPS25 C16orf46 SLC25A26 SGF29 LAMTOR4 YARS1 MANBAL PHB1 RP11-572P18.1 PDXP PSMD7
EIF3K RPL26L1 HINT2 PLP2 C1QBP GPKOW TSFM MRPL18 SERTAD1 MRPS26 IER3 NDUFS5 TNF LSM4 BRIX1 SURF1 GRWD1 NUDT1 HRAS EIF3M BUD23 RUVBL1 RP11-345J4.5 ATP5MG BOP1
DKC1 TUBA1C DCTN3 PES1 WDR45 ATAD3A PSMB4 CCT2 OXSM TAF9 MRPL9 KRT16 MICOS13 TFB2M SNRNP25 ZNRD2 EEF1D ROMO1 PDSS1 PTS CCDC107 RAB34 AUP1 CNPY2 PEMT
POLR2C CYC1 LRRC42 PPP1CA TLCD1 HSPBP1 SRM HAX1 SLC3A2 ORMDL2 TTC4 UQCRC1 TMEM160 THOC7 NT5C DYNLT2B CEP15 KRT8P12 RSL1D1 MIF ALG5 NCAPH2 RNF181 RMC1 UQCRQ
MRPL58 TMEM81 TMX2 MRPS35 RPL8 IDH3B DUSP9 PSMA2 DDIT3 PFDN5 MED8 CCDC184 NDUFB2 MECR GLA MRPS34 MT1XP1 DDT PRDX4 DCXR NOP2 BRD9 DDN AK2 TAF7

Transcription factor: GTF3A (general transcription factor IIIA)
